# GO0038032 termination of g protein coupled receptor signaling pathway

Organism: Mus musculus
Source: miEAA, miRWalk GO mature

microRNAs (12):
- mmu-miR-9-5p
- mmu-miR-181b-5p
- mmu-miR-124-3p
- mmu-miR-34b-5p
- mmu-miR-425-5p
- mmu-miR-30e-5p
- mmu-miR-7b-5p
- mmu-miR-181a-5p
- mmu-miR-758-3p
- mmu-miR-190a-5p
- mmu-miR-362-5p
- mmu-miR-541-5p
